HS6ST2 (Homo sapiens): relations recorded in curated interaction databases

HS6ST2 interacts with AGO2 (BioGRID) [PMID 29955039]; BRICD5 (BioGRID) [PMID 33961781]; BTNL2 (BioGRID) [PMID 33961781]; C1QTNF7 (BioGRID) [PMID 33961781]; C1orf54 (BioGRID) [PMID 33961781]; CANX (IntAct/BioGRID) [PMID 29568061, 35271311]; CD1B (BioGRID) [PMID 33961781]; CHRNB2 (BioGRID) [PMID 33961781]; CHRNB4 (BioGRID) [PMID 33961781]; CHST10 (BioGRID) [PMID 26186194]; CLEC10A (BioGRID) [PMID 33961781]; CLEC12B (BioGRID) [PMID 33961781]; CLEC4D (BioGRID) [PMID 34709727]; CST8 (BioGRID) [PMID 33961781]; DNAJB9 (BioGRID) [PMID 33961781]; DPP4 (BioGRID) [PMID 34709727]; FAM3A (BioGRID) [PMID 33961781]; FBXO2 (BioGRID) [PMID 33961781]; GGH (BioGRID) [PMID 33961781]; GINM1 (IntAct/BioGRID) [PMID 26186194, 28514442, 33961781]; HLA-G (BioGRID) [PMID 33961781]; KIF20A (IntAct/BioGRID) [PMID 26496610]; KLK15 (BioGRID) [PMID 33961781]; LCN6 (BioGRID) [PMID 33961781]; LDLRAD1 (BioGRID) [PMID 33961781].
HS6ST2 interacts with LGALS1 (BioGRID) [PMID 33961781]; LMBR1L (BioGRID) [PMID 31073040]; LY86 (BioGRID) [PMID 33961781]; LYZL1 (BioGRID) [PMID 33961781]; LYZL2 (BioGRID) [PMID 33961781]; MFAP4 (BioGRID) [PMID 33961781]; NCR3 (BioGRID) [PMID 33961781]; NETO2 (IntAct/BioGRID) [PMID 26496610]; NRSN1 (BioGRID) [PMID 33961781]; OGFOD3 (BioGRID) [PMID 33961781]; PAFAH1B2 (IntAct) [PMID 26496610]; PDGFRA (BioGRID) [PMID 33961781]; PON2 (BioGRID) [PMID 33961781]; PRG2 (BioGRID) [PMID 33961781]; PTCH1 (BioGRID) [PMID 26186194]; SCGB2A2 (BioGRID) [PMID 33961781]; SDF2L1 (BioGRID) [PMID 33961781]; SFTPC (BioGRID) [PMID 33961781]; SLURP1 (BioGRID) [PMID 33961781]; ST14 (BioGRID) [PMID 33961781]; TGOLN2 (BioGRID) [PMID 35696571]; TM2D3 (BioGRID) [PMID 33961781]; TMEM106A (BioGRID) [PMID 33961781]; TMEM59 (BioGRID) [PMID 33961781]; TMPRSS4 (BioGRID) [PMID 34709727].
HS6ST2 interacts with TNF (BioGRID) [PMID 26186194]; TSPAN18 (BioGRID) [PMID 33961781]; VAMP4 (BioGRID) [PMID 33961781]; YWHAZ (IntAct/BioGRID) [PMID 26496610].